Organism: Homo sapiens
Source: miEAA, GO Annotations indirect mature

microRNAs (59):
hsa-miR-1248, hsa-miR-100-3p, hsa-miR-5590-5p, hsa-miR-6750-5p, hsa-miR-4668-3p, hsa-miR-33a-3p, hsa-miR-548c-3p, hsa-miR-18a-5p, hsa-miR-548as-3p, hsa-miR-92b-3p, hsa-miR-4503, hsa-miR-548ay-3p, hsa-miR-6868-3p, hsa-miR-99b-5p, hsa-miR-148a-5p, hsa-miR-466, hsa-miR-6845-3p, hsa-miR-3671, hsa-miR-3162-5p, hsa-miR-6768-5p, hsa-miR-15b-5p, hsa-miR-192-5p, hsa-miR-4776-3p, hsa-miR-6822-5p, hsa-miR-3941,
hsa-miR-4799-5p, hsa-miR-5683, hsa-miR-5584-5p, hsa-miR-9500, hsa-miR-3160-5p, hsa-miR-323a-3p, hsa-miR-2909, hsa-miR-4768-5p, hsa-miR-542-5p, hsa-miR-3148, hsa-miR-7856-5p, hsa-miR-548ap-3p, hsa-miR-452-3p, hsa-miR-505-3p, hsa-miR-548t-3p, hsa-miR-203a-3p, hsa-miR-2117, hsa-miR-607, hsa-miR-3134, hsa-miR-497-3p, hsa-miR-4672, hsa-miR-6873-3p, hsa-miR-100-5p, hsa-miR-23b-3p, hsa-miR-548at-3p,
hsa-miR-6833-3p, hsa-miR-99a-5p, hsa-miR-1237-3p, hsa-miR-548aa, hsa-miR-4668-5p, hsa-miR-4659b-5p, hsa-miR-215-5p, hsa-miR-615-3p, hsa-miR-4659a-5p

microRNA set: myosin phosphatase activity (GO:0017018)
